Set: 15613351-Figure5
Species: Homo sapiens
Database: Harmonizome dataset GeneSigDB Published Gene Signatures
Study: PMID:15613351
Link: http://genesigdb.org/genesigdb/signaturedetail.jsp?signatureId=15613351-Figure5
Set type: PubMedID
Association: gene-PubMedID associations by PubMedID of publication reporting gene signature
Measurement: association by data aggregation

Genes (7):
- ARF5 (ARF GTPase 5)
- DEF6 (DEF6 guanine nucleotide exchange factor)
- GALNT3 (polypeptide N-acetylgalactosaminyltransferase 3)
- PAWR (pro-apoptotic WT1 regulator)
- PON2 (paraoxonase 2)
- TPM1 (tropomyosin 1)
- TRIM22 (tripartite motif containing 22)
